vascular cell
Homo sapiens, Harmonizome dataset TISSUES Text-mining Tissue Protein Expression Evidence Scores

A cell of the vascular system. (BRENDA Tissue and Enzyme Source Ontology, BTO_0002688)

Set type: tissue
Association: protein-tissue associations from automated text-mining of biomedical literature
Measurement: association by text-mining

Genes (380):
VCAM1, ICAM1, SELE, ITGA4, SELP, TNF, ESAM, NOS3, CRP, VWF, F3, HBA1, CCL2, HBA2, NOX1, APOE, SERPINE1, FN1, DECR1, NOX4, IL6, FGF2, INS, PPARG, IL1B,
CYBA, AKT1, TGFB1, CDH5, VEGFA, THBS1, HMOX1, OLR1, MMP9, PDGFB, EDN1, THBD, LDLR, MCAM, MMP2, SOD2, PPARA, PLG, FLT1, PTGS2, CD47, CD40LG, CD34, SEBOX, ELN,
PLAT, KDR, FGF1, LEP, BMPR2, TFPI, JUN, ACE, CADM1, NFKBIA, WTAP, CASP3, SELL, IGF1, TLR4, CD36, GJA1, MBTPS1, NOX5, LPL, ESR1, CD44, SCARB1, SCARB2, SMAP2,
TNFRSF11B, GJA4, MADCAM1, KNG1, ICAM2, GLB1, F2R, PGF, SPP1, MYOCD, P4HB, CD68, CDH13, ANXA5, MGP, ITGAM, AGER, CXCL8, MPO, ESR2, CAT, SRC, CXCL12, LOX, MAPK8,
SERPINC1, ADM, MMP1, ITGAL, APOB, TIMP1, CCN2, ALB, IL1A, PTPN11, JAM3, JAK2, CD40, APOC3, F8, PDGFRB, ANGPT1, RETN, AOC3, RAC1, MAPK3, ANGPT2, TP53, S1PR2, ITGA5,
RAC3, ICAM3, RRAS, DNTT, PCNA, SCD, ARID5A, STAT3, PLAU, TIMP2, SFRP1, NAMPT, PTGES, EDNRA, ADAM8, NPPC, TMEM74, EGR1, NPPA, MON2, TAGLN, SMPD2, PF4, HMGCR, CXCL10,
ARB2A, THBS2, NOXA1, TNFRSF1A, HBEGF, TF, ATR, ITLN1, BMP4, ADIG, AGTR1, HIF1A, FZD4, ALPG, ALPL, ALPP, MAPK14, NR3C2, CDKN2B, SMPD3, SLC52A2, F7, APOL6, RUNX2, ADD1,
AAAS, APOA1, CD4, PLA2G4A, TRAM2, IL19, FOS, CFD, REN, ITGB2, STAT1, MYH11, ATF1, ITGAV, TSPYL2, CAV1, F2, EMC3, NOTCH1, MTOR, ATL3, OIP5, EMCN, SERPINE2, BAX,
GPX1, KL, CXCL16, SLC2A1, DKK1, ITGA2B, AOC2, FBLN5, THBS4, AKR1B1, TIMP4, MEOX2, TGFBR2, CTSS, BMP2, TLR2, PTPN3, TGFB3, ACSL4, TGFBR1, TMX3, TNFRSF12A, PROM1, IRF1, DUOX2,
F10, DUOX1, SORL1, OGT, DLK1, SELPLG, TMEM26, GPX4, NFE2L2, PTPRD, HABP2, CXCR2, PTPN12, GUCY2C, DNM1, CCL5, S100A4, NPR1, BMPER, CCNL1, ACE2, CCN4, PTGS1, ADAM17, ACTG1,
ITGB1, PPIA, GPX5, DCBLD2, CNN1, DNAH8, TIMP3, ADAM10, HSPA4, ZNF423, CALD1, S1PR1, MAEA, IRS1, UBR4, MMP3, VASN, CCR2, SH2B2, ABCA1, RTN4, CADM2, ACTB, IFNB1, NPR3,
EMILIN1, HSPD1, TNFRSF1B, GJA5, SMAD2, ARHGAP24, TGM2, GFAP, ITGB4, ORC3, APLNR, TPR, LPA, GPR65, CX3CR1, ENTPD1, SREBF1, PARP1, WNT1, PDIA5, CXCL5, FGFR1, PLCL1, SERPINB1, BCL2L1,
PTX3, MAPK9, NOXO1, PLA2G7, TFPI2, AHSG, PRF1, PDGFC, VASP, SRF, TRPC1, AXL, MET, RPSA, ITGB3, ENTPD3, IL1R1, SERPINB2, CASP14, MGAM, PTGIS, CLCN3, CMA1, COL18A1, CCDC80,
MIR21, EIF2AK3, NOS2, SOX18, HIVEP3, SOBP, PLIN1, S100A12, PCDH12, MAPKAP1, CCL3, IFI35, NOTCH4, FGF23, RXRA, TNFSF10, SIRPA, RALA, OCLN, MMP14, PATZ1, RIN2, PTGIR, RBPJ, IL10,
PLEKHM3, DCN, ITGB8, OIT3, OSR1, EFNB2, ITGB6, CCL25, PARM1, NR1I2, TK1, RBBP7, SMURF1, TAT, NRP1, CYP11B2, EGFL6, NR4A3, GUSB, SH2B3, ITGB7, PPARD, UBR2, BCL2, MSMO1,
HSP90B1, FLOT2, SERPINA12, CX3CL1, NGF
